# TG(22:4(7Z,10Z,13Z,16Z)/18:4(6Z,9Z,12Z,15Z)/18:3(9Z,12Z,15Z))

Organism: Homo sapiens
Source: Harmonizome dataset HMDB Metabolites of Enzymes
Set type: metabolite
Association: protein-metabolite associations by manual literature curation
Measurement: association by literature curation

Genes (34):
- SLC27A1 (solute carrier family 27 member 1)
- LIPC (lipase C, hepatic type)
- PNPLA4 (patatin like domain 4, phospholipase and triacylglycerol lipase)
- CETP (cholesteryl ester transfer protein)
- PNLIPRP2 (pancreatic lipase related protein 2 (gene/pseudogene))
- CEL (carboxyl ester lipase)
- APOA4 (apolipoprotein A4)
- APOB (apolipoprotein B)
- DGAT2 (diacylglycerol O-acyltransferase 2)
- P4HB (prolyl 4-hydroxylase subunit beta)
- PNLIP (pancreatic lipase)
- APOE (apolipoprotein E)
- APOC3 (apolipoprotein C3)
- LIPE (lipase E, hormone sensitive type)
- MOGAT3 (monoacylglycerol O-acyltransferase 3)
- DGAT1 (diacylglycerol O-acyltransferase 1)
- CPT1A (carnitine palmitoyltransferase 1A)
- CPT2 (carnitine palmitoyltransferase 2)
- MTTP (microsomal triglyceride transfer protein)
- MGLL (monoglyceride lipase)
- APOA5 (apolipoprotein A5)
- LIPF (lipase F, gastric type)
- APOA1 (apolipoprotein A1)
- CPT1B (carnitine palmitoyltransferase 1B)
- PNLIPRP1 (pancreatic lipase related protein 1)
- LIPA (lipase A, lysosomal acid type)
- PLB1 (phospholipase B1)
- CD36 (CD36 molecule (CD36 blood group))
- MOGAT2 (monoacylglycerol O-acyltransferase 2)
- MOGAT1 (monoacylglycerol O-acyltransferase 1)
- LPL (lipoprotein lipase)
- LIPG (lipase G, endothelial type)
- PNPLA3 (patatin like domain 3, 1-acylglycerol-3-phosphate O-acyltransferase)
- CES1 (carboxylesterase 1)

Link: http://www.hmdb.ca/metabolites/HMDB54858
